Relations of Homo sapiens UVSSA in curated interaction databases, through Pathway Commons

UVSSA interacts with AAAS (BioGRID) [PMID 32355176]; BAG6 (IntAct/BioGRID) [PMID 26496610]; CDK7 (BioGRID) [PMID 22902626]; COIL (BioGRID) [PMID 34079125]; CUL4B (BioGRID) [PMID 32355176]; DCD (BioGRID) [PMID 32355176]; DDB1 (BioGRID) [PMID 22902626, 32355176]; EMD (BioGRID) [PMID 32355176]; ERCC2 (BioGRID) [PMID 22902626, 32355176]; ERCC3 (BioGRID) [PMID 22902626, 32355176]; ERCC6 (BioGRID) [PMID 31775559, 32355176]; ERCC8 (BioGRID) [PMID 22902626, 29323787, 29531219, 32355176, 34526721, 37689310]; GTF2H1 (BioGRID) [PMID 22902626, 32355176]; H1-10 (BioGRID) [PMID 32355176]; HNRNPL (BioGRID) [PMID 28611215]; KPNA3 (IntAct/BioGRID) [PMID 32296183]; MAGEA4 (IntAct/BioGRID) [PMID 32296183]; NOB1 (BioGRID) [PMID 32355176]; POLR2A (BioGRID) [PMID 32355176, 34108663]; POLR2B (BioGRID) [PMID 32355176]; POLR2E (BioGRID) [PMID 32355176]; PON2 (BioGRID) [PMID 32355176]; RECQL4 (BioGRID) [PMID 32355176]; RPL31 (BioGRID) [PMID 34079125]; SETD1A (BioGRID) [PMID 22902626].
UVSSA interacts with SIRT1 (BioGRID) [PMID 22902626]; SMG7 (BioGRID) [PMID 29395067]; SYNCRIP (IntAct/BioGRID) [PMID 26496610]; TSR1 (BioGRID) [PMID 32355176]; UBE2D1 (BioGRID) [PMID 29323787]; UBE2D2 (BioGRID) [PMID 29323787]; UBE2D3 (BioGRID) [PMID 29323787]; UBE2D4 (BioGRID) [PMID 29323787]; UBE2E1 (BioGRID) [PMID 29323787]; USP7 (BioGRID) [PMID 22466611, 22902626, 27129218, 29323787, 32355176]; ZRANB1 (BioGRID) [PMID 35944360].